GO term: AMP deaminase activity
Species: Dictyostelium discoideum
Database: Gene Ontology annotations
Description: Catalysis of the reaction: AMP + H2O = IMP + NH4+.
Identifier: GO:0003876
Synonyms: adenylate deaminase reaction
Parent terms: is a adenosine-phosphate deaminase activity
Aspect: molecular function
Evidence codes: IBA biological aspect of ancestor; IDA direct assay; IEA electronic annotation

Genes annotated directly (1):
- amdA (AMP deaminase): enables, IDA PMID:11784104; IDA (part of cellular response to starvation) PMID:1916064; IEA; IBA
